Organism: Homo sapiens
Source: Enrichr library UK Biobank GWAS v1
Set type: genes mapped to variants associated with a trait
Resource: https://www.ukbiobank.ac.uk/tag/gwas/

Genes (16):
TENM3, SERPINB8, DPP10, SDC4, ADCY2, H1-0, KRAS, SNTG2, GALNTL6, MDFIC, LDAF1, CKLF, CELF2, ADGRL3, B3GALT1, KCNE4

Set: Calcium intake 100024 raw
